Vohwinkel syndrome
Homo sapiens, Alliance of Genome Resources disease annotations

A syndrome characterized by severe, honeycomb-patterned palmoplantar keratosis, constrictions on the fingers and toes leading to autoamputation and mild to moderate congenital sensorineural hearing loss that has material basis in heterozygous mutation in the GJB2 gene on chromosome 13q12.11.

Identifier: DOID:0111339
Synonyms: congenital deafness with keratopachydermia and constrictions fo fingers and toes; congenital deafness with keratopachydermia and constrictions of fingers and toes; keratoderma hereditarium mutilans; KHM; mutilating keratoderma; mutilating keratoderma of Vohwinkel
Parent terms: is a autosomal dominant disease; is a sensorineural hearing loss; is a syndrome; is a palmoplantar keratosis; is a Congenital Hand Deformities; is a Multiple Abnormalities
Evidence codes: IAGP association of genotype and phenotype

Associated genes (1):
- GJB2 (gap junction protein beta 2): implicated, IAGP PMID:10369869; IAGP
